Compound: carbofuran
Species: Homo sapiens
Database: DSigDB
Evidence: PubChem bioassay activity

Targets (1):
- ESR1 (estrogen receptor 1): Potency 24.3365 uM
